Organism: Mus musculus
Source: Alliance of Genome Resources disease annotations
Evidence codes: IEA electronic annotation; TAS traceable author statement

Associated genes (1):
- Atp6v1b2 (ATPase, H+ transporting, lysosomal V1 subunit B2): implicated, TAS (Atp6v1b2<tm1Yoyu>) PMID:31257146 | implicated via orthology, IEA based on ATP6V1B2 (Hsa)

Disease: autosomal dominant congenital deafness with onychodystrophy
A syndrome that is characterized by autosomal dominant inheritance of congenital deafness and onychodystrophy and that has material basis in heterozygous mutation in the ATP6V1B2 gene on chromosome 8p21.
Identifier: DOID:0080720
Synonyms: AUTOSOMAL DOMINANT DEAFNESS - ONYCHODYSTROPHY SYNDROME; congenital deafness, and onychodystrophy, autosomal dominant; DDOD; DDOD syndrome
Parent terms: is a autosomal dominant disease; is a physical disorder; is a syndrome; is a Malformed Nails; is a Deafness; is a Tooth Abnormalities
